purine-nucleoside phosphorylase activity
Homo sapiens, Gene Ontology annotations

Catalysis of the reaction: purine nucleoside + phosphate = purine + alpha-D-ribose 1-phosphate.

Identifier: GO:0004731
Parent terms: is a pentosyltransferase activity
Child terms with annotated genes: S-methyl-5-thioadenosine phosphorylase activity (2); guanosine phosphorylase activity (2)
Aspect: molecular function
Evidence codes: IBA biological aspect of ancestor; IDA direct assay; IEA electronic annotation

Genes annotated directly (2):
- PNP (purine nucleoside phosphorylase): enables, IDA PMID:16930574; IDA PMID:16964310; IDA PMID:18938130; IDA PMID:23438750; 11 more
- LACC1 (laccase domain multifunctional purine nucleosidase 1): enables, IDA PMID:31978345; IEA

Further genes annotated to more specific terms (1):
MTAP
